Organism: Caenorhabditis elegans
Source: WormEnrichr library PPI Hubs BioGRID 2018
Set type: interaction partners of the named gene

Genes (21):
- bcmo-1 (Beta,beta-carotene 9',10'-oxygenase)
- dyb-1 (Dystrobrevin-1)
- exc-7 (RRM domain-containing protein)
- eya-1 (Protein phosphatase eya-1)
- F13H10.1 (MADF domain-containing protein)
- gei-4 (BZIP domain-containing protein)
- imb-2 (Importin N-terminal domain-containing protein)
- lin-37 (uncharacterized protein)
- lit-1 (Serine/threonine kinase NLK)
- pas-6 (Proteasome subunit alpha type-1)
- pat-12 (Protein pat-12)
- pbs-6 (Proteasome subunit beta type-1)
- pha-4 (Defective pharyngeal development protein 4)
- scrm-7 (Phospholipid scramblase)
- scrm-8 (Phospholipid scramblase)
- sma-4 (Dwarfin sma-4;MH2 domain-containing protein)
- snrp-40.1 (U5 small nuclear ribonucleoprotein 40 kDa protein)
- tbx-42 (Putative T-box protein 30/42)
- vab-3 (Paired box protein 6 homolog)
- vbh-1 (RNA helicase)
- W03D8.8 (BAAT/acyl-CoA thioester hydrolase protein)

Gene list: brp-1
